Phenotype: adult olfactory receptor neuron Or71a
Species: Drosophila melanogaster
Database: FlyBase phenotype annotations (phenotypic class, or the anatomical structure affected)
Description: Adult olfactory receptor neuron (ORN) that expresses Or71a (Benton et al., 2025). Its dendrite transduces signals from maxillary palp basiconic sensillum pb1 and it responds to ethylphenols (Benton et al., 2025). It innervates antennal lobe glomerulus VC2, bilaterally (Benton et al., 2025). It expresses sNPF (Carlsson et al., 2010). It develops from an Nba precursor (Benton et al., 2025). There are approximately 11-15 of these on each side (Grabe et al., 2016; Benton et al., 2025).
Identifier: FBbt:00067041
Synonyms: adult ORN Or71a; odorant receptor neuron Or71a; ORN (Or71a); ORN pb1B; ORN_VC2
Parent terms: is a adult antennal olfactory receptor neuron; is a maxillary palp olfactory receptor neuron; is a sNPF neuron; is a bilateral antennal lobe receptor neuron; is a adult neurosecretory neuron; is a adult peptidergic neuron

Genes whose perturbation gives this phenotype (4):
- acj6 (abnormal chemosensory jump 6): acj6<6> PMID:20371823; acj6<PG63> PMID:20371823
- psidin (phagocyte signaling impaired): psidin<1> (somatic clone) PMID:23152593
- pdm3 (pou domain motif 3): pdm3<f00828> PMID:18614681
- Sema1a (Semaphorin 1a): Sema1a<k13702> (cell non-autonomous, somatic clone) PMID:17224402
